# PMC2673912__F8

Organism: Homo sapiens
Source: Harmonizome dataset PFOCR Pathway Figure Associations 2023
Set type: pathway

Activin Modulates the Transcriptional Response of LBT2 Cells to Gonadotropin-Releasing Hormone and Alters Cellular Proliferation (Pathway Figure Optical Character Recognition, )

Genes (14):
- CDC25C (cell division cycle 25C)
- CEBPA (CCAAT enhancer binding protein alpha)
- CP (ceruloplasmin)
- CREB1 (cAMP responsive element binding protein 1)
- EBP (EBP cholestenol delta-isomerase)
- EGR1 (early growth response 1)
- ELK4 (ETS transcription factor ELK4)
- JUNB (JunB proto-oncogene, AP-1 transcription factor subunit)
- MAX (MYC associated transcriptional regulator X)
- MEF2C (myocyte enhancer factor 2C)
- MYC (MYC proto-oncogene, bHLH transcription factor)
- RXRA (retinoid X receptor alpha)
- SP1 (Sp1 transcription factor)
- VDR (vitamin D receptor)

Study: PMC2673912
Link: https://pfocr.wikipathways.org/figures/PMC2673912__F8.html
